decreased locomotor activity
Rattus norvegicus, Rat Genome Database, Mammalian Phenotype annotations

general reduction in locomotor activity; reduced movement from one place to another

Identifier: MP:0001402
Synonyms: decreased spontaneous locomotor activity; hypolocomotion; low spontaneous locomotor activity; reduced locomotor activity
Parent terms: is a abnormal locomotor behavior; is a hypoactivity

Genes whose perturbation gives this phenotype (13):
- Bace1 (beta-secretase 1): PMID:28281673
- Dmd (dystrophin): PMID:25310701; PMID:41502415
- Fmr1 (fragile X messenger ribonucleoprotein 1): PMID:33031903
- Gad1 (glutamate decarboxylase 1): PMID:24200867; PMID:33293518
- Gla (galactosidase, alpha): PMID:36660199
- Gnal (G protein subunit alpha L): PMID:31678405
- Mc4r (melanocortin 4 receptor): PMID:21527895
- Mecp2 (methyl CpG binding protein 2): PMID:27329765; PMID:27313794
- Ngly1 (N-glycanase 1): PMID:32259258
- Nmb (neuromedin B): PMID:7823417
- Nrg1 (neuregulin 1): PMID:21620900
- Pink1 (PTEN induced kinase 1): PMID:24969022
- Slc9a6 (solute carrier family 9 member A6): PMID:34928329
